# GOBP_PROTEIN_AUTOPHOSPHORYLATION

Organism: Homo sapiens
Source: MSigDB 2026.2.Hs, GO biological process

protein autophosphorylation

Members (110):
CAMK2B, TOM1L1, DAPK3, SMG1, DDR2, NRG1, TNIK, SIK1, MAP2K2, CSF1R, STK17B, DYRK1A, MAPK3, MAP3K12, CLK2, TNNI3K, PRKX, SRMS, PTK2B, FGFR4, MAP3K3, VRK2, DAPK2, STK25, JAK2,
DDR1, PDGFA, EPHB1, MAP4K1, ACVR1B, NEK6, NEK10, TXK, EPHA7, PRKD1, MOB1B, WNK2, IRAK1, FGFR2, VRK1, FLT3, PEAK1, PIKFYVE, PAK2, MINK1, KIT, ATM, LMTK2, TSSK2, NTRK1,
ERRFI1, VEGFA, SLK, EIF2AK1, MARK2, ULK3, STK39, RASSF2, STK4, MAP3K9, OXSR1, EIF2AK4, MELK, AURKA, TAF1, FGFR1, CAMKK2, ERBB4, PDGFRB, STK10, FLT1, MAPKAPK5, NTRK2, TNK1, HTATIP2,
ALK, KDR, HCK, LTK, PDGFRA, MAK, FER, PASK, STK33, STK16, FGR, STK11, STK24, PTK6, LYN, SIK2, ULK2, INSR, GSK3B, LRRK2, FLT4, DAPK1, MAPK15, MEX3B, ULK1,
PDPK1, MYLK2, EEF2K, MYO3A, CHP1, FES, IGF1R, STK26, CHEK2, MAP3K20

Exact source: GO:0046777
